Anticarsia gemmatalis nucleopolyhedrovirus: curated Gene Ontology annotations
Source: UniProt-GOA
Evidence codes: ISS sequence or structural similarity

viral genome replication (biological process, GO:0019079)
- LEF-2 (Late expression factor 2): involved in, ISS
